GO term: neutrophil-mediated killing of symbiont cell
Species: Rattus norvegicus
Database: Gene Ontology annotations
Description: The directed killing of a symbiont target cell by a neutrophil. The symbiont is defined as the smaller of the organisms involved in a symbiotic interaction.
Identifier: GO:0070943
Synonyms: neutrophil mediated killing of symbiont cell
Parent terms: is a killing of cells of another organism; is a neutrophil mediated cytotoxicity
Child terms with annotated genes: neutrophil-mediated killing of bacterium (12); neutrophil-mediated killing of fungus (5)
Aspect: biological process
Evidence codes: IEA electronic annotation; ISO sequence orthology

Genes annotated directly (3):
- Ctsg (cathepsin G): involved in, ISO
- Elane (elastase, neutrophil expressed): involved in, IEA; ISO
- Mpo (myeloperoxidase): involved in, IEA; ISO

Further genes annotated to more specific terms (11):
Arg1, Trem3, Dao, Cxcl1, Trem1, Ncf1, Nlrp6, Tusc2, Scnn1b, Myd88, Pcyox1l
